# Sitosterolemia

Organism: Homo sapiens
Source: Enrichr library Rare Diseases GeneRIF ARCHS4 Predictions
Set type: genes associated with a disease
Resource: https://www.ncbi.nlm.nih.gov/gene/about-generif

Genes (200):
HAO1, CREB3L3, ASGR1, AMBP, CYP4F12, AADAC, F2, APOA5, MTTP, APOC1, C3, NR1I2, PGLYRP2, APOC4-APOC2, PCK1, VTN, FMO5, ITIH4, AFM, CYP2C18, PIPOX, SLC38A3, CFI, GJB1, NR1H4,
SERPINA1, HGFAC, CFHR5, RP11-400G3.5, SLC25A47, TMEM82, ASGR2, APOC2, SLC39A14, SERPINA5, HNF4A, BAAT, SEC16B, GYS2, PRAP1, C9, FGA, HP, CFHR2, RP11-407N17.3, SULT2A1, ENTPD5, HYAL1, F11, TAT,
CYP4A22, FGG, RBP5, AHSG, AGXT, CFB, C5, HSD17B6, BHMT, ADH6, DMGDH, PCK2, SLC39A5, ADH4, ORM2, ALB, TF, FGL1, UGT2A3, MAT1A, CYP2A6, ACY1, CYP4F2, POR, ACSM2A,
PRODH2, ACSM5, HPR, C4BPA, HPN, AGXT2, INHBC, CYP4A11, C8B, CYP3A4, ALDH4A1, C4A, GBA3, HPX, APOB, ABCC2, UGT2B15, C6, MOGAT2, ABCG5, LPA, HABP2, SAA4, CYP2E1, NAT2,
ACOX2, CYP8B1, UGT2B4, KNG1, ITIH1, GLTPD2, SELENOP, SLCO1B1, GBP7, RGN, SERPINA4, ARG1, PLA2G12B, F12, SERPINF2, SERPINC1, CYP2C9, FGB, UGT1A1, C3P1, HAO2, KHK, APOM, ITIH2, A1CF,
SLC13A5, APOC3, CYP2D6, TMPRSS6, CES2, ALDOB, CFHR3, OTC, PON1, ACSM2B, ABCC6, GLYCTK, APOH, TM4SF5, AGT, HRG, CYP2C8, UROC1, ABCG8, SLC2A2, TDO2, DPYS, CPB2, MST1, SEMA4G,
PAH, MBL2, AKR1C4, UGT1A3, APOF, F7, F13B, ITIH3, EHHADH, ANGPTL3, MST1P2, C2, ANG, G6PC1, MLXIPL, ORM1, C8A, HPD, FABP1, F9, PLGLB2, SLC22A1, FMO3, PLG, SERPIND1,
MTND4P20, BHMT2, RBP4, SLC28A1, FTCD, SLC5A9, F5, GCKR, HGD, UGT2B7, ADH1A, PBLD, AOX1, AKR7A3, UGT1A4, UGT1A9, RP4-608O15.3, ACOT12, GLYATL1, UGT2B10, SLC22A7, CYP2B6, ABCB4, SMLR1, PROC
